GO term: regulation of adaptive immune response
Species: Macaca mulatta
Database: Gene Ontology annotations
Description: Any process that modulates the frequency, rate, or extent of an adaptive immune response.
Identifier: GO:0002819
Parent terms: is a regulation of immune response
Regulates: regulates adaptive immune response
Child terms with annotated genes: negative regulation of adaptive immune response (43); positive regulation of adaptive immune response (97); regulation of adaptive immune response based on somatic recombination of immune receptors built from immunoglobulin superfamily domains (145); regulation of adaptive immune memory response (3)
Aspect: biological process
Evidence codes: IEA electronic annotation; ISS sequence or structural similarity

Genes annotated directly (1):
- RIPK3 (receptor interacting serine/threonine kinase 3): involved in, ISS

Genes annotated directly: involved in, IEA (5):
IL4I1, ADCY7, AHR, CD160, IRF7

Further genes annotated to more specific terms (147):
A0A5F7Z919 A0A5F8A6E2 A0A5F8AGU7 AGER ANXA1 ARG1 ASCL2 AZGP1 B2M BRD2 BTLA C4BPA C4BPB CARD9 CCR2 CD1A CD1B CD1C CD1D CD1E CD226 CD274 CD4 CD46 CD55
CD69 CD7 CD80 CD81 CLEC6A CLEC7A CR1 CR1L CR2 CYRIB DENND1B EP300 FADD FBXO38 FOXJ1 FOXP3 FZD5 H9H2Y6 H9H333 HAVCR2 HFE HMCES IFNB1 IL12A IL12B
IL12RB1 IL18 IL18R1 IL1B IL1R1 IL2 IL23A IL23R IL27 IL27RA IL33 IL33R IL4 IL40 IL6ST KLRC1 KLRD1 KMT5C LAG3 LILRB1 LOC100426197 LOC106995452 LOC106998081 LOC114678803 LOC694076
LOC694135 LOC694341 LOC694372 LOC694466 LOC694600 LOC714190 LOC719702 LOC720132 LOXL3 MAD2L2 MALT1 MAMU-A3 MAMU-DRA MAMU-E MAMU-F MAP3K7 MAPK3 MLH1 MR1 MSH2 NCKAP1L NECTIN2 NLRP10 NLRP3 NXPE3
OPA1 PARP3 PAXIP1 PDCD1 PLA2G4A PMS2 PRKAA1 PRKCQ PRKCZ PTPRC PVR PYCARD RC3H1 RC3H2 RIF1 RSAD2 SASH3 SHLD1 SIRT1 SKAP1 SLC15A4 SLC22A13 SMAD7 SOCS5 STAT5A
STX7 SUPT6H TBX21 TFRC TGFB1 TNFAIP3 TNFRSF14 TNFRSF1B TNFSF12 TNFSF13 TP53BP1 TRAF2 TRAF6 TREM2 TRPM4 UFL1 USP5 WAS YWHAG ZBTB1 ZC3H12A ZP3
